GO term: proline-tRNA ligase activity
Species: Candida tropicalis MYA-3404
Database: Gene Ontology annotations
Description: Catalysis of the reaction: ATP + L-proline + tRNA(Pro) = AMP + diphosphate + L-prolyl-tRNA(Pro).
Identifier: GO:0004827
Synonyms: prolyl-tRNA synthetase activity
Parent terms: is a aminoacyl-tRNA ligase activity
Aspect: molecular function
Evidence codes: IEA electronic annotation

Genes annotated directly (2):
- CTRG_05159 (proline--tRNA ligase): enables, IEA
- PRS (putative proline--tRNA ligase): enables, IEA
